# Jaw Abnormalities

Organism: Homo sapiens
Source: DisGeNET, all sources
Class: Congenital Abnormality

Score 0.3 or more (5):
- OTX2 (orthodenticle homeobox 2)
- PCSK5 (proprotein convertase subtilisin/kexin type 5)
- POLD1 (DNA polymerase delta 1, catalytic subunit)
- SMO (smoothened, frizzled class receptor)
- TWSG1 (twisted gastrulation BMP signaling modulator 1)

Score below 0.1, mostly text-mined (4):
- COL2A1 (collagen type II alpha 1 chain)
- HTT (huntingtin)
- PITX2 (paired like homeodomain 2)
- FAF1 (Fas associated factor 1)

UMLS: C0022360
